greasy coat
Mus musculus, Mouse Genome Informatics, Mammalian Phenotype annotations of single-gene genotypes

fur is oily in appearance or texture

Identifier: MP:0003849
Synonyms: oily coat
Parent terms: is a abnormal coat appearance

Genes whose perturbation gives this phenotype (26):
- Ercc2 (excision repair cross-complementing rodent repair deficiency, complementation group 2): Ercc2<tm1Jhjh>/Ercc2<tm2(ERCC2)Jhjh> PMID:9651581; Ercc2<tm2(ERCC2)Jhjh>/Ercc2<tm2(ERCC2)Jhjh> PMID:17020410
- Dsg4 (desmoglein 4): Dsg4<tbird>/Dsg4<tbird>
- Shar: Shar/Shar<+>
- seb (seborrheic dermatitis): seb/seb
- Krt33a (keratin 33A): Krt33a<Plsh-3Btlr>/Krt33a<+>
- Clps (colipase, pancreatic): Clps<tm1Lowe>/Clps<tm1Lowe> PMID:11751900
- ro (rough): ro/ro
- Mecp2 (methyl CpG binding protein 2): Mecp2<tm1Hzo>/Y PMID:12160743
- Krt71 (keratin 71): Krt71<Ca-Rin>/? PMID:14573483
- Ctsl (cathepsin L): Ctsl<tm1Alpk>/Ctsl<tm1Alpk> PMID:15154914
- Cyp7a1 (cytochrome P450, family 7, subfamily a, polypeptide 1): Cyp7a1<tm1Rus>/Cyp7a1<tm1Rus> PMID:8663429
- Mpzl3 (myelin protein zero-like 3): Mpzl3<rc>/Mpzl3<rc> PMID:12514744; Mpzl3<tm1(KOMP)Mbp>/Mpzl3<tm1(KOMP)Mbp> PMID:24531688
- Strg (striped greasy): Strg/Strg<+>
- Edar (ectodysplasin-A receptor): Edar<Tg(OVE1B)Ove>/Edar<Tg(OVE1B)Ove> PMID:2622338; Edar<Dl-slk2H>/Edar<+>; Edar<Dl-slk2H>/Edar<Dl-slk2H>
- m2.8.6Djba: m2.8.6Djba/m2.8.6Djba<+> PMID:14499351
- skc1: skc1/skc1 PMID:12955145
- Scd2 (stearoyl-Coenzyme A desaturase 2): Scd2<swty>/Scd2<swty>
- Sha (shaven): Sha/Sha<+>
- Pzp2 (PZP alpha-2-macroglobulin like 2): Pzp<tm1Vln>/Pzp<tm1Vln> PMID:7544347
- Fgf7 (fibroblast growth factor 7): Fgf7<tm1Efu>/Fgf7<tm1Efu> PMID:8566750
- Zdhhc21 (zinc finger, DHHC domain containing 21): Zdhhc21<dep>/Zdhhc21<dep>; Zdhhc21<dep>/Zdhhc21<dep> PMID:19956733
- cls: cls/cls
- Gs (greasy): Gs/Y
- Gjb6 (gap junction protein, beta 6): Gjb6<tm2.2Kwi>/Gjb6<tm2.2Kwi> PMID:24685692
- Vangl1 (VANGL planar cell polarity 1): Vangl1<tm1e(KOMP)Wtsi>/Vangl1<tm1e(KOMP)Wtsi> PMID:25340873
- Krt10 (keratin 10): Krt10<tm2Tmm>/Krt10<tm2Tmm> PMID:15679119
